Organism: Caenorhabditis elegans
Source: WormEnrichr library GO Molecular Function AutoRIF
Set type: genes linked to the term through PubMed papers that mention both

Genes (38):
ajm-1 ark-1 axl-1 B0280.11 C56E6.2 ced-1 ced-10 ced-7 crml-1 daf-2 dyn-1 egl-15 eps-8 F35A5.8 fcho-1 frm-8 gab-1 gld-1 hal-3 igdb-2 let-23 let-413 let-60 lim-9 lin-17
lin-18 mrpl-36 scpl-1 sem-5 sli-1 soc-1 sos-1 toca-2 unc-103 unc-15 unc-96 unc-97 vab-19

Gene set: SH3 domain binding (GO:0017124)
